GO term: frontonasal suture morphogenesis
Species: Danio rerio
Database: Gene Ontology annotations
Description: The process in which the frontonasal suture, between frontal and nasal bones, is generated and organized.
Identifier: GO:0097095
Synonyms: nasofrontal suture morphogenesis
Parent terms: is a craniofacial suture morphogenesis
Aspect: biological process
Evidence codes: IMP mutant phenotype

Genes annotated directly (1):
- specc1lb (sperm antigen with calponin homology and coiled-coil domains 1-like b): acts upstream of or within, IMP PMID:24121214
